piRNA processing (GO:0034587)
Homo sapiens, miEAA, GO Annotations indirect mature

microRNAs (154):
hsa-miR-103b, hsa-miR-106a-5p, hsa-miR-106b-5p, hsa-miR-1199-5p, hsa-miR-122-5p, hsa-miR-1227-3p, hsa-miR-1228-3p, hsa-miR-1234-3p, hsa-miR-124-3p, hsa-miR-1250-3p, hsa-miR-1267, hsa-miR-1273h-5p, hsa-miR-129-5p, hsa-miR-1304-3p, hsa-miR-143-5p, hsa-miR-1470, hsa-miR-149-3p, hsa-miR-149-5p, hsa-miR-153-5p, hsa-miR-154-3p, hsa-miR-16-5p, hsa-miR-17-5p, hsa-miR-183-5p, hsa-miR-186-5p, hsa-miR-1976,
hsa-miR-19b-3p, hsa-miR-20a-5p, hsa-miR-20b-5p, hsa-miR-2114-3p, hsa-miR-215-3p, hsa-miR-221-3p, hsa-miR-221-5p, hsa-miR-222-3p, hsa-miR-3064-5p, hsa-miR-30b-3p, hsa-miR-30c-1-3p, hsa-miR-30c-2-3p, hsa-miR-3120-5p, hsa-miR-3122, hsa-miR-3126-3p, hsa-miR-3135b, hsa-miR-3199, hsa-miR-335-5p, hsa-miR-33b-3p, hsa-miR-342-3p, hsa-miR-3529-5p, hsa-miR-3616-5p, hsa-miR-3652, hsa-miR-3664-5p, hsa-miR-3665,
hsa-miR-367-5p, hsa-miR-3672, hsa-miR-3689a-3p, hsa-miR-3689b-3p, hsa-miR-3689c, hsa-miR-379-5p, hsa-miR-383-3p, hsa-miR-3913-5p, hsa-miR-3924, hsa-miR-423-5p, hsa-miR-4287, hsa-miR-4293, hsa-miR-4294, hsa-miR-4423-5p, hsa-miR-4430, hsa-miR-4451, hsa-miR-4464, hsa-miR-4469, hsa-miR-4485-3p, hsa-miR-450a-1-3p, hsa-miR-452-3p, hsa-miR-455-5p, hsa-miR-4639-3p, hsa-miR-4650-3p, hsa-miR-4652-5p,
hsa-miR-4666a-5p, hsa-miR-4667-3p, hsa-miR-4685-3p, hsa-miR-4722-3p, hsa-miR-4728-5p, hsa-miR-4740-5p, hsa-miR-4748, hsa-miR-4775, hsa-miR-4794, hsa-miR-4795-5p, hsa-miR-484, hsa-miR-487a-3p, hsa-miR-497-3p, hsa-miR-5003-5p, hsa-miR-500a-5p, hsa-miR-500b-3p, hsa-miR-504-3p, hsa-miR-5087, hsa-miR-515-3p, hsa-miR-519d-3p, hsa-miR-519e-3p, hsa-miR-520g-3p, hsa-miR-520h, hsa-miR-526b-3p, hsa-miR-548aa,
hsa-miR-548ap-3p, hsa-miR-548t-3p, hsa-miR-5580-3p, hsa-miR-5693, hsa-miR-5698, hsa-miR-573, hsa-miR-589-3p, hsa-miR-590-3p, hsa-miR-593-5p, hsa-miR-6072, hsa-miR-6499-3p, hsa-miR-6501-5p, hsa-miR-6504-5p, hsa-miR-6513-5p, hsa-miR-657, hsa-miR-660-3p, hsa-miR-664a-5p, hsa-miR-6727-3p, hsa-miR-6747-3p, hsa-miR-6751-3p, hsa-miR-6773-3p, hsa-miR-6779-5p, hsa-miR-6780a-5p, hsa-miR-6785-5p, hsa-miR-6788-5p,
hsa-miR-6791-3p, hsa-miR-6794-3p, hsa-miR-6799-5p, hsa-miR-6823-3p, hsa-miR-6829-3p, hsa-miR-6857-3p, hsa-miR-6864-3p, hsa-miR-6867-3p, hsa-miR-6873-5p, hsa-miR-6879-3p, hsa-miR-6883-5p, hsa-miR-6888-3p, hsa-miR-6891-3p, hsa-miR-7106-5p, hsa-miR-7107-5p, hsa-miR-7113-3p, hsa-miR-744-3p, hsa-miR-744-5p, hsa-miR-7977, hsa-miR-8052, hsa-miR-8055, hsa-miR-8068, hsa-miR-8073, hsa-miR-8485, hsa-miR-887-3p,
hsa-miR-887-5p, hsa-miR-891a-3p, hsa-miR-93-3p, hsa-miR-93-5p
